Organism: Homo sapiens
Source: Enrichr library lncHUB lncRNA Co-Expression
Set type: genes whose expression correlates most with the named gene across public RNA-seq samples
Resource: https://amp.pharm.mssm.edu/lnchub/

Genes (100):
- PRSS22 (serine protease 22)
- EPS8L1 (EPS8 signaling adaptor L1)
- SMIM5 (small integral membrane protein 5)
- PFKFB3 (6-phosphofructo-2-kinase/fructose-2,6-biphosphatase 3)
- EGF (epidermal growth factor)
- KRT7 (keratin 7)
- SLC60A1 (solute carrier family 60 member 1)
- PAQR7 (progestin and adipoQ receptor family member 7)
- SLC6A12 (solute carrier family 6 member 12)
- EVPL (envoplakin)
- RANBP3L (RAN binding protein 3 like)
- MAL (mal, T cell differentiation protein (MAL blood group))
- HS6ST1 (heparan sulfate 6-O-sulfotransferase 1)
- GSTM3 (glutathione S-transferase mu 3)
- GGT6 (gamma-glutamyltransferase 6)
- SLC12A1 (solute carrier family 12 member 1)
- AQP2 (aquaporin 2)
- CDH16 (cadherin 16)
- BAG1 (BAG cochaperone 1)
- SPNS2 (SPNS lysolipid transporter 2, sphingosine-1-phosphate)
- ERMP1 (endoplasmic reticulum metallopeptidase 1)
- SCNN1G (sodium channel epithelial 1 subunit gamma)
- UPK1B (uroplakin 1B)
- RECQL5 (RecQ like helicase 5)
- B3GALT4 (beta-1,3-galactosyltransferase 4)
- MECOM (MDS1 and EVI1 complex locus)
- PROM2 (prominin 2)
- CLDN19 (claudin 19)
- SPTBN2 (spectrin beta, non-erythrocytic 2)
- SNCG (synuclein gamma)
- COBLL1 (cordon-bleu WH2 repeat protein like 1)
- SPINT1 (serine peptidase inhibitor, Kunitz type 1)
- UXS1 (UDP-glucuronate decarboxylase 1)
- CLDN10 (claudin 10)
- MRPS6 (mitochondrial ribosomal protein S6)
- SLC9A4 (solute carrier family 9 member A4)
- ANXA11 (annexin A11)
- GRHL3 (grainyhead like transcription factor 3)
- ESRRB (estrogen related receptor beta)
- ADGRF3 (adhesion G protein-coupled receptor F3)
- AVPR2 (arginine vasopressin receptor 2)
- CARD14 (caspase recruitment domain family member 14)
- ZNF44 (zinc finger protein 44)
- NTN4 (netrin 4)
- RNF223 (ring finger protein 223)
- NIPAL1 (NIPA like domain containing 1)
- OVCH2 (ovochymase 2)
- MKRN2OS (MKRN2 opposite strand)
- WNT9B (Wnt family member 9B)
- AIF1L (allograft inflammatory factor 1 like)
- PTGER1 (prostaglandin E receptor 1)
- EMX1 (empty spiracles homeobox 1)
- SOWAHB (sosondowah ankyrin repeat domain family member B)
- ANXA9 (annexin A9)
- PDXK (pyridoxal kinase)
- RAB25 (RAB25, member RAS oncogene family)
- HSPA2 (heat shock protein family A (Hsp70) member 2)
- SIM1 (SIM bHLH transcription factor 1)
- CYFIP2 (cytoplasmic FMR1 interacting protein 2)
- SLC44A2 (solute carrier family 44 member 2 (CTL2 blood group))
- DUSP9 (dual specificity phosphatase 9)
- ARMC7 (armadillo repeat containing 7)
- SLC16A5 (solute carrier family 16 member 5)
- FXYD4 (FXYD domain containing ion transport regulator 4)
- PALM3 (paralemmin 3)
- HOXD8 (homeobox D8)
- SCCPDH (saccharopine dehydrogenase (putative))
- ELF3 (E74 like ETS transcription factor 3)
- SLC14A2 (solute carrier family 14 member 2)
- BICDL2 (BICD family like cargo adaptor 2)
- VGLL1 (vestigial like family member 1)
- EPN3 (epsin 3)
- VAMP8 (vesicle associated membrane protein 8)
- CLCNKA (chloride voltage-gated channel Ka)
- TLE6 (TLE family member 6, subcortical maternal complex member)
- ADIRF (adipogenesis regulatory factor)
- RARRES1 (retinoic acid receptor responder 1)
- PRR35 (proline rich 35)
- RHBDL2 (rhomboid like 2)
- ADGRF1 (adhesion G protein-coupled receptor F1)
- ARHGAP40 (Rho GTPase activating protein 40)
- TMEM207 (transmembrane protein 207)
- RALBP1 (ralA binding protein 1)
- TMEM72 (transmembrane protein 72)
- SCNN1B (sodium channel epithelial 1 subunit beta)
- AKR1B1 (aldo-keto reductase family 1 member B)
- KCNJ1 (potassium inwardly rectifying channel subfamily J member 1)
- UMOD (uromodulin)
- PRRG2 (proline rich and Gla domain 2)
- SLC4A11 (solute carrier family 4 member 11)
- GDPD3 (glycerophosphodiester phosphodiesterase domain containing 3)
- CXCL17 (C-X-C motif chemokine ligand 17)
- CASR (calcium sensing receptor)
- TACSTD2 (tumor associated calcium signal transducer 2)
- MUC1 (mucin 1, cell surface associated)
- ATP1B1 (ATPase Na+/K+ transporting subunit beta 1)
- SCNN1A (sodium channel epithelial 1 subunit alpha)
- UPK2 (uroplakin 2)
- BCAT2 (branched chain amino acid transaminase 2)
- MUC4 (mucin 4, cell surface associated)

Set: LINC01983
